GOMF_MHC_CLASS_IB_RECEPTOR_ACTIVITY
Homo sapiens, MSigDB 2026.2.Hs, GO molecular function

MHC class Ib receptor activity

Exact source: GO:0032394

Members (10):
CD160, KLRC4, KLRC2, KIR2DL4, KLRC1, KLRC4-KLRK1, KLRC3, KLRD1, LILRB1, KLRK1
